histone H4K16 deacetylase activity, hydrolytic mechanism
Gallus gallus, Gene Ontology annotations

Catalysis of the reaction: histone H4 N6-acetyl-L-lysine (position 16) + H2O = histone H4 L-lysine (position 16) + acetate. This reaction represents the removal of an acetyl group from lysine at position 16 of the histone H4 protein.

Identifier: GO:0034739
Synonyms: histone deacetylase activity (H4-K16 specific); histone H4-K16 deacetylase activity
Parent terms: is a histone H4K deacetylase activity; is a histone deacetylase activity, hydrolytic mechanism
Aspect: molecular function
Evidence codes: IEA electronic annotation

Genes annotated directly (1):
- HDAC9 (histone deacetylase 9): enables, IEA
